Organism: Saccharomyces cerevisiae S288C
Source: Gene Ontology annotations
Aspect: biological process
Evidence codes: IBA biological aspect of ancestor; IDA direct assay; IEA electronic annotation; IGI genetic interaction; IMP mutant phenotype

Genes annotated directly (7):
- SEC24 (COPII subunit SEC24): involved in, IDA PMID:12941277; IDA PMID:14627716; IDA PMID:15665868; IBA; 1 more
- SEC23 (GTPase-activating protein SEC23): involved in, IDA PMID:11086000; IBA
- SVP26 (Svp26p): acts upstream of or within, IMP (has input MNN4) PMID:30842360
- SEC31 (Sec31p): involved in, IBA
- SFB2 (COPII subunit SFB2): involved in, IDA PMID:10712514; IGI with SEC24 PMID:10712514; IGI with SEC24 PMID:12941277; IBA; 1 more
- NEL1 (GTPase-activating protein NEL1): involved in, IBA
- SFB3 (Sfb3p): involved in, IDA PMID:11086000; IDA PMID:12426382; IDA PMID:12941277; IMP PMID:12941277; 1 more

Complexes and other annotated entities (1):
- SEC23-LST1 COPII cargo recruitment complex: involved in, IDA PMID:11086000

GO term: COPII-coated vesicle cargo loading
The formation of a macromolecular complex between the COPII coat proteins and proteins and/or lipoproteins that are going to be transported by the COPII vesicle to the Golgi.
Identifier: GO:0090110
Synonyms: cargo loading into COPII vesicle; cargo loading into COPII-coated vesicle; cargo selection into COPII-coated vesicle
Parent terms: is a vesicle cargo loading; is a intracellular transport; part of COPII-coated vesicle budding
